ORC5 (Homo sapiens): relations recorded in curated interaction databases

ORC5 interacts with ACTC1 (BioGRID) [PMID 30890647]; APLNR (IntAct/BioGRID) [PMID 28514442, 33961781]; ATP2A1 (BioGRID) [PMID 33961781]; C19orf38 (BioGRID) [PMID 33961781]; C3AR1 (IntAct/BioGRID) [PMID 28514442, 33961781]; C3orf18 (BioGRID) [PMID 33961781]; C9orf78 (BioGRID) [PMID 35241646]; CALCOCO2 (BioGRID) [PMID 21988832]; CCT8L2 (BioGRID) [PMID 33961781]; CD70 (IntAct/BioGRID) [PMID 28514442, 33961781]; CD80 (BioGRID) [PMID 33961781]; CDC45 (BIND/IntAct/BioGRID/HPRD) [PMID 15232106]; CDC5L (BIND/BioGRID/HPRD) [PMID 15232106, 20467437]; CDC6 (BIND/IntAct/BioGRID/HPRD) [PMID 15232106]; CDC7 (BIND/IntAct/BioGRID) [PMID 15232106]; CDKN2A (IntAct) [PMID 15232106]; CFTR (IntAct) [PMID 36012204]; CIC (BioGRID) [PMID 29844126]; CLEC16A (BioGRID) [PMID 36538041]; CX3CL1 (BioGRID) [PMID 33961781]; CXCR4 (BioGRID) [PMID 33961781]; CYB5B (BioGRID) [PMID 33961781]; DBF4 (BioGRID) [PMID 12614612]; DDR1 (IntAct) [PMID 22057045]; DGKA (BioGRID) [PMID 22939629].
ORC5 interacts with DMRTA1 (BioGRID) [PMID 21988832]; DPEP1 (IntAct/BioGRID) [PMID 28514442, 33961781]; EGFR (BioGRID) [PMID 24797263]; ESR1 (IntAct/BioGRID) [PMID 31527615]; ESR2 (BioGRID) [PMID 29509190]; FAM234B (IntAct/BioGRID) [PMID 28514442, 33961781]; GYPA (BioGRID) [PMID 33961781]; H2BC10 (BioGRID) [PMID 34079125]; H2BC4 (BioGRID) [PMID 34079125]; H2BC6 (BioGRID) [PMID 34079125]; H2BC7 (BioGRID) [PMID 34079125]; H2BC8 (BioGRID) [PMID 34079125]; H3-3A (BioGRID) [PMID 36089195]; H3-3B (BioGRID) [PMID 36089195]; H3-4 (BioGRID) [PMID 20850016]; H3C1 (BioGRID) [PMID 36089195]; H3C10 (BioGRID) [PMID 36089195]; H3C11 (BioGRID) [PMID 36089195]; H3C12 (BioGRID) [PMID 36089195]; H3C2 (BioGRID) [PMID 36089195]; H3C3 (BioGRID) [PMID 36089195]; H3C4 (BioGRID) [PMID 36089195]; H3C6 (BioGRID) [PMID 36089195]; H3C7 (BioGRID) [PMID 36089195]; H3C8 (BioGRID) [PMID 36089195].
ORC5 interacts with H4C1 (BioGRID) [PMID 20850016, 30804502]; H4C11 (BioGRID) [PMID 20850016, 30804502]; H4C12 (BioGRID) [PMID 20850016, 30804502]; H4C13 (BioGRID) [PMID 20850016, 30804502]; H4C14 (BioGRID) [PMID 20850016, 30804502]; H4C15 (BioGRID) [PMID 20850016, 30804502]; H4C16 (BioGRID) [PMID 20850016, 30804502]; H4C2 (BioGRID) [PMID 20850016, 30804502]; H4C3 (BioGRID) [PMID 20850016, 30804502]; H4C4 (BioGRID) [PMID 20850016, 30804502]; H4C5 (BioGRID) [PMID 20850016, 30804502]; H4C6 (BioGRID) [PMID 20850016, 30804502]; H4C8 (BioGRID) [PMID 20850016, 30804502]; H4C9 (BioGRID) [PMID 20850016, 30804502]; HNRNPCL2 (BioGRID) [PMID 33961781]; IL13RA2 (IntAct/BioGRID) [PMID 28514442, 33961781]; JUN (IntAct) [PMID 25609649]; KRT18 (BioGRID) [PMID 21988832]; LAMB2 (BioGRID) [PMID 21988832]; LAMP2 (IntAct/BioGRID) [PMID 28514442, 33961781]; LRWD1 (IntAct/BioGRID) [PMID 22939629, 26496610, 31160578, 35831314]; LYPD3 (IntAct/BioGRID) [PMID 26186194, 28514442, 33961781]; MAD2L2 (BioGRID) [PMID 30154076]; MCM2 (BIND/IntAct/BioGRID/HPRD) [PMID 12614612, 15232106]; MCM3 (BIND/IntAct/BioGRID/HPRD) [PMID 12614612, 15232106].
ORC5 interacts with MCM4 (BioGRID) [PMID 12614612]; MCM5 (BIND/IntAct/BioGRID/HPRD) [PMID 15232106]; MCM7 (BioGRID/HPRD) [PMID 12614612]; NFATC1 (BioGRID) [PMID 25609649]; NIF3L1 (IntAct/BioGRID) [PMID 25416956]; NONO (IntAct/BioGRID) [PMID 21988832]; NUPR1 (BioGRID) [PMID 32780723]; OBI1 (BioGRID) [PMID 31160578]; ORC1 (BIND/IntAct/DIP/BioGRID/HPRD) [PMID 10523313, 12614612, 15232106, 16549788, 17716973, 22398447 and 2 more]; ORC2 (BIND/IntAct/DIP/BioGRID/HPRD) [PMID 9765232, 10523313, 11323433, 11395502, 12004060, 12614612 and 10 more]; ORC3 (BIND/IntAct/DIP/BioGRID/HPRD) [PMID 10402192, 11323433, 11395502, 12614612, 15232106, 16549788 and 4 more]; ORC4 (BIND/IntAct/DIP/BioGRID/HPRD) [PMID 9765232, 10523313, 11395502, 12614612, 15232106, 16549788 and 3 more]; ORC6 (IntAct/DIP/BioGRID/HPRD) [PMID 10523313, 12614612, 16549788, 18234858]; PLEKHA4 (BioGRID) [PMID 31091453]; PPP1CA (IntAct/BioGRID) [PMID 19389623]; PRKN (BioGRID) [PMID 35256949, 35509820]; QKI (BioGRID) [PMID 33961781]; RNF4 (BioGRID) [PMID 29180619]; RPA2 (BioGRID) [PMID 12614612]; RPS6KA1 (BioGRID) [PMID 31678930]; SCN2B (IntAct/BioGRID) [PMID 26186194, 28514442, 33961781]; SEMA3A (HPRD) [PMID 10523313]; SIPA1L2 (BioGRID) [PMID 21988832]; SLC18A2 (BioGRID) [PMID 33961781]; SNW1 (BioGRID) [PMID 20467437].
ORC5 interacts with STAB1 (BioGRID) [PMID 21988832]; TAF1 (BIND) [PMID 12808131]; TAX1BP1 (BioGRID) [PMID 21988832]; TMEM171 (IntAct/BioGRID) [PMID 26186194, 28514442, 33961781]; TNFRSF10C (BioGRID) [PMID 33961781]; TNFRSF17 (BioGRID) [PMID 33961781]; TRDN (HPRD) [PMID 10523313, 15232106]; TRIM25 (BioGRID) [PMID 29117863]; TXNDC11 (BioGRID) [PMID 21988832]; UBQLN4 (BioGRID) [PMID 21988832]; USP2 (BioGRID) [PMID 31160578]; VIPR2 (IntAct/BioGRID) [PMID 28514442, 33961781]; XRCC1 (BioGRID) [PMID 30260704].
ORC5 is in a complex with ORC1 (IntAct/CORUM) [PMID 10945994, 11323433, 12045100, 14681455, 15448696, 15618391 and 2 more]; ORC2 (IntAct/CORUM) [PMID 10945994, 11323433, 12045100, 14681455, 15618391, 16549788 and 1 more]; ORC3 (IntAct/CORUM) [PMID 10945994, 11323433, 12045100, 14681455, 15618391, 16549788 and 1 more]; ORC4 (IntAct/CORUM) [PMID 10945994, 11323433, 12045100, 14681455, 15618391, 16549788 and 1 more]; ORC6 (IntAct/CORUM) [PMID 10945994, 11323433, 12045100, 14681455, 16549788, 32808929].